# negative regulation of skeletal muscle satellite cell proliferation

Organism: Macaca mulatta
Source: Gene Ontology annotations
Aspect: biological process
Evidence codes: IBA biological aspect of ancestor; IEA electronic annotation; ISS sequence or structural similarity

Any process that stops, prevents or reduces the frequency, rate or extent of satellite cell proliferation.

Genes annotated directly (4):
- MSTN (myostatin): involved in, ISS
- AKIRIN1 (akirin 1): involved in, IBA; IEA
- SIX5 (SIX homeobox 5): involved in, IEA
- EPHB1 (EPH receptor B1): involved in, IEA

Identifier: GO:1902723
Synonyms: down regulation of satellite cell proliferation; down-regulation of satellite cell proliferation; downregulation of satellite cell proliferation
Parent terms: is a regulation of skeletal muscle satellite cell proliferation; is a negative regulation of skeletal muscle cell proliferation
Regulates: negatively regulates skeletal muscle satellite cell proliferation
